# protein localization to site of double-strand break

Organism: Danio rerio
Source: Gene Ontology annotations
Aspect: biological process
Evidence codes: ISS sequence or structural similarity

Any process in which a protein is transported to, or maintained at, a region of a chromosome at which a DNA double-strand break has occurred.

Genes annotated directly (1):
- nbn (nibrin): involved in, ISS

Identifier: GO:1990166
Synonyms: protein localisation to site of double-strand break; protein localization to double-strand break site; protein localization to site of DSB
Parent terms: is a protein localization to chromosome
